# Gal3st3

Organism: Mus musculus
Source: miEAA, miRTarBase mature

microRNAs (19):
- mmu-miR-3473a
- mmu-miR-709
- mmu-miR-298-5p
- mmu-miR-24-3p
- mmu-miR-136-5p
- mmu-miR-10a-5p
- mmu-miR-185-5p
- mmu-miR-290a-5p
- mmu-miR-5110
- mmu-miR-3089-5p
- mmu-miR-10b-5p
- mmu-miR-876-5p
- mmu-miR-1195
- mmu-miR-5135
- mmu-miR-1199-5p
- mmu-miR-706
- mmu-miR-339-5p
- mmu-miR-882
- mmu-miR-292a-5p
